Organism: Homo sapiens
Source: miEAA, miRTarBase mature

microRNAs (5):
- hsa-let-7b-5p
- hsa-miR-145-5p
- hsa-miR-155-5p
- hsa-miR-26b-5p
- hsa-miR-98-5p

microRNA set: CLINT1
